Gene set: venous blood vessel morphogenesis
Species: Danio rerio
Database: FishEnrichr library Phenotype GeneRIF
Set type: genes linked to the term through PubMed papers that mention both

Genes (9):
- cxcr4b (C-X-C motif chemokine receptor 4b)
- flt1 (fms related receptor tyrosine kinase 1)
- hand2 (heart and neural crest derivatives expressed 2)
- mir126a (microRNA 126a)
- osr1 (odd-skipped related transcription factor 1)
- sox7 (SRY-box transcription factor 7)
- vegfaa (vascular endothelial growth factor Aa)
- vegfc (vascular endothelial growth factor c)
- vegfd (vascular endothelial growth factor D)
